Organism: Arabidopsis thaliana
Source: Gene Ontology annotations
Aspect: biological process
Evidence codes: IMP mutant phenotype

Genes annotated directly (8):
- EIN2 (NRAMP metal ion transporter family protein): acts upstream of or within, IMP PMID:30630869
- COI1 (RNI-like superfamily protein): acts upstream of or within, IMP PMID:30630869
- MYC2 (Basic helix-loop-helix (bHLH) DNA-binding family protein): acts upstream of or within, IMP PMID:30630869
- SR1: acts upstream of or within, IMP PMID:30630869
- NPR1 (regulatory protein (NPR1)): acts upstream of or within, IMP PMID:30630869
- MYC3 (Basic helix-loop-helix (bHLH) DNA-binding family protein): acts upstream of or within, IMP PMID:30630869
- LecRK-I.9 (Concanavalin A-like lectin protein kinase family protein): acts upstream of or within, IMP PMID:30630869
- MYC4 (Basic helix-loop-helix (bHLH) DNA-binding family protein): acts upstream of or within, IMP PMID:30630869

GO term: extracellular ATP signaling
The series of molecular signals mediated by the detection of extracellular ATP.
Identifier: GO:0106167
Parent terms: is a signal transduction; is a cellular response to ATP
